Organism: Homo sapiens
Source: Harmonizome dataset Pathway Commons Protein-Protein Interactions
Set type: interacting protein
Association: protein-protein associations from low-throughput or high-throughput protein-protein interaction data
Measurement: association by data aggregation

Genes (148):
ACTA2, ACTG2, ADAR, ATXN2L, BRF2, BUB3, C1orf116, CAD, CCT6A, CPSF1, CPSF7, CSNK1D, CUL3, DCAF7, DGKA, DHX15, DHX30, DHX8, DHX9, DNAJA2, DOCK9, EEF1A1, EEF1A1P5, EEF1A2, EID1,
ELAVL1, ENY2, EPB41L5, ERBIN, ERH, FUS, H2AC12, H2AC13, H2AC14, H2AC19, H2AC20, H2AC25, H2AC4, H2AC6, H2AC7, H2AJ, H4C6, HNRNPA0, HNRNPA1, HNRNPA2B1, HNRNPA3, HNRNPAB, HNRNPC, HNRNPD, HNRNPDL,
HNRNPF, HNRNPH1, HNRNPH3, HNRNPK, HNRNPL, HNRNPR, HNRNPU, HNRNPUL1, HRNR, HSPA1B, IGF2BP1, IGF2BP2, IGF2BP3, ILF2, ILF3, ILK, IRS4, ITGB4, KHDRBS1, KLF5, LEMD3, LENG8, LGALS3BP, MATR3, MCM3AP,
MFN2, MOV10, MTCH1, NBPF8, NEFH, NEK6, NISCH, OPA1, PABPC1, PABPC4, PABPN1, PCBP2, PIK3CA, PIK3CB, PIK3R1, PIK3R2, PIK3R3, PRKRA, PSPC1, PTBP1, RALY, RBMX, RIN1, RPL22, RPL23,
RPLP1, RPS10, RPS12, RPS18, RPS2, RPS24, RPS3, RPS5, RTCB, SACK1G, SEM1, SIK3, SKI, SKIL, SLC25A3, SLC25A31, SLC25A4, SLC25A5, SLC25A6, SMAD2, SMAD3, SMAD4, SMURF2, SNW1, SQOR,
STAU1, SUMO1, SUMO2, SYNCRIP, TUBA1A, TUBB, TUBB4B, TUBGCP3, U2AF2, UBC, UPF1, WDR6, WRNIP1, WWP2, YBX1, YBX3, YWHAB, YWHAE, YWHAG, YWHAQ, YWHAZ, YY1, ZFYVE9

Gene set: PCID2
PCI domain containing 2. PCID2 is expressed in immature and early-stage B lymphocytes and regulates expression of the mitotic checkpoint protein MAD2 (MAD2L1; MIM 601467) (Nakaya et al., 2010 [PubMed 20870947]).[supplied by OMIM, Jan 2011] (NCBI Entrez Gene Database, 55795)
Link: http://www.ncbi.nlm.nih.gov/gene/55795
